Disease: Penile Neoplasms
Species: Rattus norvegicus
Database: Rat Genome Database disease ontology annotations
Description: Cancers or tumors of the PENIS or of its component tissues.
Identifier: DOID:9003196
Synonyms: neoplasm of penis; penile neoplasm; penile tumor; penis neoplasm
Parent terms: is a penile disease; is a Male Genital Neoplasms
Child terms with annotated genes: penile benign neoplasm (3)
Evidence codes: ISO sequence orthology

Genes annotated directly (4):
- Kras (KRAS proto-oncogene, GTPase): ISO from CTD PMID:18355852
- Hras (HRas proto-oncogene, GTPase): ISO from CTD PMID:18355852
- Tp53 (tumor protein p53): ISO from CTD PMID:9626339
- Pik3ca (phosphatidylinositol-4,5-bisphosphate 3-kinase, catalytic subunit alpha): ISO from CTD PMID:18355852

Further genes annotated to more specific terms (3):
Ptges, Top2a, Ccnd1
